Organism: Danio rerio
Source: Gene Ontology annotations
Aspect: cellular component
Evidence codes: IBA biological aspect of ancestor

Genes annotated directly (1):
- si:dkey-23k10.3 (si:dkey-23k10.3): part of, IBA

GO term: angiogenin-PRI complex
A stable heterodimer of angiogenin and placental ribonuclease inhibitor; interaction between angiogenin and PRI prevents angiogenin binding to its receptor to stimulate angiogenesis.
Identifier: GO:0032311
Synonyms: angiogenin-placental ribonuclease inhibitor complex
Parent terms: is a extracellular protein-containing complex
